Phenotype: vascular endothelium
Species: Danio rerio
Database: ZFIN single-gene phenotypes, by affected structure or process
Description: Simple squamous epithelium which lines blood and lymphatic vessels and the heart.
Identifier: ZFA:0001639
Synonyms: endothelia
Parent terms: is a simple squamous epithelium; part of vasculature
Child terms with annotated genes: blood vessel endothelium (50); lymph vessel endothelium (3)
Aspect: zebrafish anatomy

Genes whose perturbation gives this phenotype (9):
- etsrp (ETS1-related protein): (mislocalised) y1Tg + MO1-etsrp + MO2-etsrp ZDB-PUB-100621-20
- ezh1 (enhancer of zeste 1 polycomb repressive complex 2 subunit): (hematopoietic progenitor cell differentiation increased occurrence) AB + MO1-ezh1 ZDB-PUB-210622-27
- gfi1aa (growth factor independent 1A transcription repressor a): (increased distribution) gfi1aa<qmc551Gt/qmc551Gt> ZDB-PUB-181013-3
- kmt2d (lysine methyltransferase 2D): (endothelial cell proliferation decreased occurrence) kmt2d<zy59/zy59>; la116Tg ZDB-PUB-190904-3
- krit1 (KRIT1 ankyrin repeat containing): (apoptotic) krit1<ty219c/ty219c>; y1Tg (AB) ZDB-PUB-110524-15; (apoptotic) y1Tg + MO1-krit1 + MO2-krit1 (AB) ZDB-PUB-110524-15
- map3k22 (mitogen-activated protein kinase kinase kinase 22): (increased amount) map3k22<nksagff27cGt/nksagff27cGt> ZDB-PUB-220510-18
- tln1 (talin 1): (filamentous actin decreased amount) tln1<f102k/f102k>; la116Tg ZDB-PUB-150828-8
- tnnt2a (troponin T type 2a (cardiac)): (mislocalised) y1Tg + MO1-tnnt2a ZDB-PUB-100621-20; (increased size) y1Tg + MO1-tnnt2a ZDB-PUB-100621-20
- ubiad1 (UbiA prenyltransferase domain containing 1): (broken) ubiad1<bns31131/bns31131>; s843Tg ZDB-PUB-130213-4

Further genes annotated to more specific terms (48):
- vegfc (vascular endothelial growth factor c)
- ptprb (protein tyrosine phosphatase receptor type b)
- fzd4 (frizzled class receptor 4)
- plekhg5a (pleckstrin homology domain containing, family G (with RhoGef domain) member 5a)
- ets1 (ETS proto-oncogene 1, transcription factor)
- stab2 (stabilin 2)
- arhgef7b (Rho guanine nucleotide exchange factor 7b)
- ccm2 (CCM2 scaffold protein)
- slc39a5 (solute carrier family 39 member 5)
- dll4 (delta like canonical Notch ligand 4)
- tmem33 (transmembrane protein 33)
- med14 (mediator complex subunit 14)
- npas4l (neuronal PAS domain protein 4 like)
- nostrin (nitric oxide synthase trafficking)
- egfl7 (EGF like domain multiple 7)
- cxcr4a (C-X-C motif chemokine receptor 4a)
- vegfaa (vascular endothelial growth factor Aa)
- cad (carbamoyl-phosphate synthetase 2, aspartate transcarbamylase, and dihydroorotase)
- prdm16 (PR domain containing 16)
- lmo2 (LIM domain only 2 (rhombotin-like 1))
- kdrl (kinase insert domain receptor like)
- min
- cdh5 (cadherin 5)
- slc2a3a (solute carrier family 2 member 3a)
- aplnrb (apelin receptor b)
- birc2 (baculoviral IAP repeat containing 2)
- uxt (ubiquitously-expressed, prefoldin-like chaperone)
- apln (apelin)
- peak1 (pseudopodium-enriched atypical kinase 1)
- stab1 (stabilin 1)
- amot (angiomotin)
- mir-ntu1
- pdx1 (pancreatic and duodenal homeobox 1)
- rab5c (RAB5C, member RAS oncogene family)
- cds2 (CDP-diacylglycerol synthase (phosphatidate cytidylyltransferase) 2)
- itga2b (integrin subunit alpha 2b)
- eng (endoglin)
- flt1 (fms related receptor tyrosine kinase 1)
- prox3 (prospero homeobox 3)
- tm4sf1 (transmembrane 4 L six family member 1)
- yjefn3 (YjeF N-terminal domain containing 3)
- msna (moesin a)
- tie1 (tyrosine kinase with immunoglobulin-like and EGF-like domains 1)
- thsd7aa (thrombospondin, type I, domain containing 7Aa)
- vps28 (VPS28 subunit of ESCRT-I)
- snrkb (SNF related kinase b)
- cep41 (centrosomal protein 41)
- egfl6 (EGF like domain multiple 6)
